Gene set: PMC10236829-12885 2023 10961 MOESM4 ESM.pdf-7-HOXD10 HOXD10
Species: Homo sapiens
Database: Enrichr library Rummagene transcription factors
Study: PMC10236829
Set type: gene sets mined from supplementary tables of open-access papers
Resource: https://rummagene.com/

Genes (11):
- IL2 (interleukin 2)
- GNE (glucosamine (UDP-N-acetyl)-2-epimerase/N-acetylmannosamine kinase)
- CLDN7 (claudin 7)
- SIN3A (SIN3 transcription regulator family member A)
- NFIL3 (nuclear factor, interleukin 3 regulated)
- SMAD1 (SMAD family member 1)
- ENG (endoglin)
- F7 (coagulation factor VII)
- SP3 (Sp3 transcription factor)
- SEL1L (SEL1L adaptor subunit of SYVN1 ubiquitin ligase)
- SYVN1 (synoviolin 1)
